Compound: ALEXIDINE
Species: Homo sapiens
Database: Probes & Drugs

Targets (25):
- BCL2A1 (BCL2 related protein A1): biochemical pActivity 5.22
- APAF1 (apoptotic peptidase activating factor 1): biochemical pActivity 5.19
- MAPK1 (mitogen-activated protein kinase 1): biochemical pActivity 4.72
- BLM (BLM RecQ like helicase): biochemical pActivity 4.5
- RORC (RAR related orphan receptor C): biochemical pActivity 4.5
- BAK1 (BCL2 antagonist/killer 1): biochemical pActivity 4.74
- USP2 (ubiquitin specific peptidase 2): biochemical pActivity 4.53
- ALOX15 (arachidonate 15-lipoxygenase): biochemical pActivity 4.4
- ATG4B (autophagy related 4B cysteine peptidase): biochemical pActivity 5.41
- PF3D7_1443900: biochemical pActivity 5.36
- AMPC: biochemical pActivity 5.15
- BLA(TEM-2): cellular pActivity 5.28
- HKDC1 (hexokinase domain containing 1): biochemical pActivity 4.85
- PLA2G1B (phospholipase A2 group IB): biochemical pActivity 5.02
- HSP90AA1 (heat shock protein 90 alpha family class A member 1): biochemical pActivity 5.39
- MEN1 (menin 1): biochemical pActivity 4.85
- FFP: biochemical pActivity 4.85
- REP: biochemical pActivity 4.61
- BCL2L1 (BCL2 like 1): biochemical pActivity 4.74
- TLR9 (toll like receptor 9): cellular pActivity 5.21
- KMT2A (lysine methyltransferase 2A): biochemical pActivity 4.85
- HTT (huntingtin): biochemical pActivity 4.8
- UBE2N (ubiquitin conjugating enzyme E2 N): biochemical pActivity 5.73
- CYP3A4 (cytochrome P450 family 3 subfamily A member 4): biochemical pActivity 4.6
- TP53 (tumor protein p53): biochemical pActivity 4.7
